Disease: pediatric lymphoma
Species: Homo sapiens
Database: GenCC gene-disease validity submissions
Identifier: MONDO:0003659

Genes (1):
- NR1I2 (nuclear receptor subfamily 1 group I member 2): limited (autosomal recessive, Ambry Genetics)
